GO term: response to dopamine
Species: Mus musculus
Database: Gene Ontology annotations
Description: Any process that results in a change in state or activity of a cell or an organism (in terms of movement, secretion, enzyme production, gene expression, etc.) as a result of a dopamine stimulus.
Identifier: GO:1903350
Parent terms: is a response to catecholamine
Child terms with annotated genes: cellular response to dopamine (42)
Aspect: biological process
Evidence codes: IMP mutant phenotype

Genes annotated directly (1):
- Comt (catechol-O-methyltransferase): acts upstream of or within, IMP PMID:22169008

Further genes annotated to more specific terms (42):
- Adcy5 (adenylate cyclase 5)
- Adcy6 (adenylate cyclase 6)
- Dnm2 (dynamin 2)
- Drd1 (dopamine receptor D1)
- Drd2 (dopamine receptor D2)
- Drd3 (dopamine receptor D3)
- Drd4 (dopamine receptor D4)
- Drd5 (dopamine receptor D5)
- Flna (filamin, alpha)
- Gm527 (predicted gene 527)
- Gna11 (guanine nucleotide binding protein, alpha 11)
- Gna14 (guanine nucleotide binding protein, alpha 14)
- Gna15 (guanine nucleotide binding protein, alpha 15)
- Gnai1 (G protein subunit alpha i1)
- Gnal (guanine nucleotide binding protein, alpha stimulating, olfactory type)
- Gnao1 (guanine nucleotide binding protein, alpha O)
- Gnaq (guanine nucleotide binding protein, alpha q polypeptide)
- Gnas (GNAS complex locus)
- Gnb5 (guanine nucleotide binding protein (G protein), beta 5)
- Gper1 (G protein-coupled estrogen receptor 1)
- Htr1a (5-hydroxytryptamine (serotonin) receptor 1A)
- Htr2a (5-hydroxytryptamine (serotonin) receptor 2A)
- Htr2b (5-hydroxytryptamine (serotonin) receptor 2B)
- Htr2c (5-hydroxytryptamine (serotonin) receptor 2C)
- Htr3a (5-hydroxytryptamine (serotonin) receptor 3A)
- Htr3b (5-hydroxytryptamine (serotonin) receptor 3B)
- Htr4 (5 hydroxytryptamine (serotonin) receptor 4)
- Htr6 (5-hydroxytryptamine (serotonin) receptor 6)
- Htr7 (5-hydroxytryptamine (serotonin) receptor 7)
- Htt (huntingtin)
- Klf16 (Kruppel-like transcription factor 16)
- Lrrk2 (leucine-rich repeat kinase 2)
- Ncstn (nicastrin)
- Nherf1 (NHERF family PDZ scaffold protein 1)
- Oprm1 (opioid receptor, mu 1)
- Ptger1 (prostaglandin E receptor 1 (subtype EP1))
- Rgs9 (regulator of G-protein signaling 9)
- Sin3a (SIN3 transcription regulator family member A)
- Slc1a1 (solute carrier family 1 (neuronal/epithelial high affinity glutamate transporter, system Xag), member 1)
- Slc6a4 (solute carrier family 6 (neurotransmitter transporter, serotonin), member 4)
- Taar1 (trace amine-associated receptor 1)
- Tgm2 (transglutaminase 2, C polypeptide)
